Set: PMC4519954 F13
Species: Homo sapiens
Database: Enrichr library PFOCR Pathways 2023
Study: PMC4519954
Set type: genes read from a pathway figure of a published paper
Resource: https://pfocr.wikipathways.org/

Genes (15):
- ARF6 (ARF GTPase 6)
- CBL (Cbl proto-oncogene)
- EGF (epidermal growth factor)
- EHD3 (EH domain containing 3)
- EHD4 (EH domain containing 4)
- LDLR (low density lipoprotein receptor)
- PI3 (peptidase inhibitor 3)
- SMAD3 (SMAD family member 3)
- STAM (signal transducing adaptor molecule)
- TSG101 (tumor susceptibility 101)
- TYR (tyrosinase)
- VPS25 (vacuolar protein sorting 25 homolog)
- VPS28 (VPS28 subunit of ESCRT-I)
- VPS36 (vacuolar protein sorting 36 homolog)
- VPS45 (vacuolar protein sorting 45 homolog)
